adrenal gland hyperfunction
Danio rerio, Alliance of Genome Resources disease annotations

Excess production of ADRENAL CORTEX HORMONES such as ALDOSTERONE; HYDROCORTISONE; DEHYDROEPIANDROSTERONE; and/or ANDROSTENEDIONE. Hyperadrenal syndromes include CUSHING SYNDROME; HYPERALDOSTERONISM; and VIRILISM.

Identifier: DOID:3947
Synonyms: adrenocortical hyperfunction; Hyperadrenalism; Hyperadrenocorticism; hypercorticism; hypercortisolism
Parent terms: is a adrenal cortex disease
Child terms with annotated genes: apparent mineralocorticoid excess syndrome (1); primary hyperaldosteronism (29); Cushing Syndrome (2)
Evidence codes: IEA electronic annotation

Associated genes (3):
- nr3c1 (nuclear receptor subfamily 3, group C, member 1 (glucocorticoid receptor)): implicated via orthology, IEA based on NR3C1 (Hsa)
- prkar1aa (protein kinase, cAMP-dependent, regulatory, type I, alpha (tissue specific extinguisher 1) a): implicated via orthology, IEA based on PRKAR1A (Hsa)
- prkar1ab (protein kinase, cAMP-dependent, regulatory, type I, alpha (tissue specific extinguisher 1) b): implicated via orthology, IEA based on PRKAR1A (Hsa)

Further genes annotated to more specific terms (29):
armc5, bsnd, cacna1ha, cacna1hb, clcn2a, clcn2b, clcn2c, clcnk, crhb, cybb, cyp11c1, drd2a, drd2b, gnas, hsd11b2, kcnj1a.1, kcnj1a.2, kcnj1a.3, kcnj1a.4, kcnj1a.5, kcnj1a.6, kcnj1b, kcnj5, kdm1a, ndnl2,
ren, serpina1, serpina1l, slc12a1
